Organism: Homo sapiens
Source: Harmonizome dataset DISEASES Experimental Gene-Disease Association Evidence Scores 2025
Set type: disease
Association: gene-disease associations by integrating evidence from experimental studies
Measurement: genetic association by data aggregation from genome-wide association and other genetic association studies

Genes (241):
STAT1, STAT4, TNPO3, IRF5, KCP, HLA-DQA1, ABHD6, HLA-DOA, BRD2, HLA-DPA1, HLA-DPB1, COL11A2, GLS, BLK, FAM167A, DNASE1L3, FLNB, TNFAIP3, RSBN1, PTPN22, TSBP1, HLA-DQA2, HLA-DQB2, DCLRE1B, BCL2L15,
AP4B1, HIPK1, IRF8, FLNC, ATP6V1F, PHTF1, HLA-DRB5, TSPAN33, ANXA6, TNIP1, GPX3, BTNL2, HLA-DRA, ATG5, AGER, EGFL8, RNF5, AGPAT1, PRRT1, PBX2, NOTCH4, GPSM3, PPT2, PRDM1, FKBPL,
ATF6B, PXK, HTD2, RPP14, PDHB, IL12A, DDX6, APOBEC4, NCF2, SMG7, ARPC5, RGL1, CSK, EDC3, SCAMP2, ULK3, CYP1A2, CYP1A1, CPLX3, LMAN1L, TREH, RNF212, GAK, TMEM175, SLC26A1,
FGFRL1, IDUA, DGKQ, KCNN1, IL12RB1, IFI30, PIK3R2, MAST3, ARRDC2, LRRC3C, ORMDL3, GSDMA, ZPBP2, GSDMB, PSMD3, IL23R, SERBP1, IL12RB2, CDCA4, CLBA1, CEP170B, PLD4, AHNAK2, POGLUT1, ARHGAP31,
TMEM39A, TNFSF4, CD247, POU2F1, CREG1, MANBA, SLC39A8, NFKB1, PTTG1, SLU7, C1QTNF2, SCHIP1, NEMP2, NAB1, RASSF7, PHRF1, IRF7, DRD4, CDHR5, LMNTD2, SCT, TMEM80, EPS8L2, DEAF1, HRAS,
LRRC56, CSF3, MED24, THRA, TRIM72, ITGAX, KIAA0319L, PYDC1, ITGAD, ZMYM4, ITGAM, NCDN, PSORS1C2, CCHCR1, PSORS1C1, POU5F1, C6orf15, TCF19, CRNN, FLG2, FLG, ICAM3, RAVER1, ICAM1, ICAM4,
FDX2, ICAM5, MRPL4, TYK2, CDC37, ZGLP1, PDE4A, MAGI3, RAB2A, IKZF3, CRYBG1, OLFML3, ARMC7, MIF4GD, MRPS7, NUP85, GGA3, SUMO2, JPT1, SLC25A19, GRB2, NT5C, JAZF1, CCDC69, PRRG2,
ADM5, IRF3, NOSIP, PRR12, BCL2L12, PRMT1, CPT1C, SCAF1, RCN3, FCGRT, RRAS, ACOX2, KCTD6, NBEA, PTPN11, HECTD4, MAB21L1, RPH3A, RPL6, CCDC116, PPIL2, YPEL1, YDJC, UBE2L3, SDF2L1,
RIMBP3C, SYNE1, ESR1, CCDC170, UFSP2, CCDC110, SNX25, ANKRD37, LRP2BP, CMC1, MMP9, SLC12A5, CD40, ZNF335, NCOA5, HLA-DRB1, C11orf21, TSPAN32, TRPM5, TSSC4, CD81, ASCL2, FCGR3B, FCRLA, ATF6,
FCRLB, FCGR2B, DUSP12, LIMK1, LAT2, EIF4H, ELN, METTL2B, KPNA4, ARL14, PPCDC, PRMT2IP, BCL9L, UPK2, CXCR5, CHD7

Gene set: Scleroderma
A rheumatic disease and collagen disease that involves the abnormal growth of connective tissue, which supports the skin and internal organs. (Human Disease Ontology, DOID_419)
